Life stage: 171 min post first-cleavage Ce
Species: Caenorhabditis elegans
Database: WormBase development annotations
Description: The time period encompassing the 171st minute post first cleavage at 20 Centigrade with respect to Sulston's lineage tree.
Identifier: WBls:0000282
Parent terms: is a occurrent; is a C. elegans life stage occurring during gastrulation; part of gastrulating embryo Ce

Genes expressed at this stage: WBPaper00040986 (104):
- alr-1 (Homeobox ARX homolog alr-1)
- aptf-4 (Transcription factor aptf-4)
- attf-2 (AT hook Transcription Factor family)
- attf-4 (AT hook-containing protein attf-4)
- B0310.2 (C2H2-type domain-containing protein;Putative zinc finger protein B0310.2)
- C25D7.10 (TPT domain-containing protein)
- C50F7.5 (Basic proline-rich protein)
- cdc-5L (Cell division cycle 5-like protein)
- ceh-21 (Homeobox protein ceh-21)
- ceh-27 (Homeobox domain-containing protein)
- ceh-32 (Homeobox protein ceh-32)
- ceh-36 (Homeobox protein ceh-36)
- ceh-41 (Homeobox domain-containing protein)
- ceh-43 (Homeobox domain-containing protein;Homeobox protein ceh-43)
- ceh-6 (Homeobox protein ceh-6)
- cep-1 (Transcription factor cep-1)
- cnd-1 (Neurogenic differentiation factor 1)
- cwn-1 (Protein Wnt-1)
- dhhc-10 (Palmitoyltransferase)
- die-1 (C2H2-type domain-containing protein)
- dpl-1 (Transcription factor dpl-1)
- dpy-31 (Zinc metalloproteinase dpy-31)
- dsl-1 (Delta-like protein dsl-1)
- eef-1A.1 (Elongation factor 1-alpha)
- egl-27 (Egg-laying defective protein 27;GATA-type domain-containing protein)
- egl-5 (Homeobox protein egl-5)
- elt-1 (GATA-type domain-containing protein;Transcription factor elt-1)
- elt-2 (Transcription factor elt-2)
- elt-6 (Transcription factor elt-6)
- end-1 (GATA-type domain-containing protein)
- eor-1 (C2H2-type domain-containing protein;Zinc finger protein)
- F16B12.6 (DUF7747 domain-containing protein)
- F21D5.9 (C2H2-type domain-containing protein)
- fkh-4 (Forkhead box protein fkh-4)
- gadr-1 (pseudo)
- glp-1 (glp-1/Notch intracellular domain)
- his-72 (Histone H3.3 type 2)
- hlh-1 (Myoblast determination protein 1 homolog)
- hlh-26 (Helix-loop-helix protein 26)
- hlh-3 (Helix-loop-helix protein 3)
- hmg-1.2 (High mobility group protein 1.2)
- hmg-11 (HMG)
- hnd-1 (Hand transcription factor 1)
- hsp-3 (Heat shock 70 kDa protein C)
- irx-1 (Putative iroquois-class homeodomain protein irx-1)
- isw-1 (Chromatin-remodeling complex ATPase chain isw-1)
- lin-1 (ETS domain-containing protein)
- lin-11 (Protein lin-11)
- lin-13 (Zinc finger protein lin-13)
- lin-26 (Transcription factor lin-26)
- lin-32 (Protein lin-32)
- lin-39 (Homeobox protein lin-39)
- lir-2 (C2H2-type domain-containing protein)
- lsy-27 (Zinc finger protein lsy-27)
- mab-5 (Homeobox protein mab-5)
- madf-10 (MADF domain-containing protein)
- mel-28 (Protein mel-28)
- mep-1 (MOG interacting and ectopic P-granules protein 1)
- mir-57 (ncRNA)
- mml-1 (BHLH domain-containing protein;Protein WBSCR14 homolog)
- moe-3 (CCCH-type zinc finger protein moe-3)
- myrf-2 (Myelin regulatory factor homolog 2, N-terminal)
- nfyb-1 (Nuclear transcription factor Y subunit nfyb-1)
- nhr-2 (Nuclear hormone receptor family member nhr-2)
- nhr-23 (Nuclear hormone receptor family member nhr-23)
- nhr-25 (Nuclear hormone receptor family member nhr-25)
- nhr-57 (Nuclear hormone receptor family member nhr-57)
- nhr-68 (NR LBD domain-containing protein;Nuclear hormone receptor family member nhr-68)
- nhr-69 (Nuclear hormone receptor family member nhr-69)
- nhr-79 (Nuclear hormone receptor family member nhr-79;Nuclear receptor domain-containing protein)
- nob-1 (Homeobox protein nob-1)
- pal-1 (Homeobox protein pal-1)
- pax-3 (Paired box protein 3 homolog)
- pbrm-1 (Bromo domain-containing protein;HMG box domain-containing protein)
- pes-1 (Forkhead box protein pes-1)
- pgp-2 (ABC-type xenobiotic transporter)
- pgp-3 (Multidrug resistance protein pgp-3)
- pha-4 (Defective pharyngeal development protein 4)
- pros-1 (Homeobox protein prospero homolog 1)
- R144.3 (C2H2-type domain-containing protein)
- rbm-26 (C3H1-type domain-containing protein;RRM domain-containing protein)
- ref-1 (Regulator of fusion ref-1)
- ref-2 (Zinc finger transcription factor ref-2)
- saeg-2 (Suppressor of activated egl-4 protein 2)
- sdc-2 (Sex determination and dosage compensation protein sdc-2)
- sdz-28 (BTB domain-containing protein)
- sdz-38 (C2H2-type domain-containing protein)
- sea-1 (T-box transcription factor 18)
- skr-8 (Skp1-related protein)
- sma-9 (Transcription factor sma-9)
- sup-37 (C2H2-type domain-containing protein)
- swsn-7 (ARID domain-containing protein;SWI/SNF chromatin remodeling complex subunit swsn-7)
- T22C8.3 (C2H2-type domain-containing protein)
- tbx-11 (Putative T-box protein 11)
- tbx-37 (T-box protein 37)
- tbx-38 (T-box protein 38)
- tbx-8 (T-box transcription factor tbx-8)
- tbx-9 (T-box transcription factor tbx-9)
- tlp-1 (Zinc finger protein tlp-1)
- tps-2 (Alpha,alpha-trehalose-phosphate synthase;Trehalose-6-phosphate phosphatase C-terminal domain-containing protein)
- unc-130 (Forkhead box protein unc-130)
- vab-7 (Homeobox protein vab-7)
- zip-9 (BZIP domain-containing protein)
- ZK185.1 (C2H2-type domain-containing protein;Coiled-coil domain-containing protein 52)
